Organism: Drosophila melanogaster
Source: FlyEnrichr library GO Biological Process GeneRIF Predicted zscore
Set type: genes predicted for the term from their co-expression with genes already linked to it

Genes (77):
- Doc2 (Dorsocross2)
- Dll (Distal-less)
- Doc1 (Dorsocross1)
- numb (numb)
- shg (shotgun)
- Lac (Lachesin)
- Fas3 (Fasciclin 3)
- exd (extradenticle)
- Wnt5 (Wnt oncogene analog 5)
- bowl (brother of odd with entrails limited)
- dpp (decapentaplegic)
- Eogt (EGF-domain O-GlcNAc transferase)
- Inx3 (Innexin 3)
- Toll-7 (Toll-7)
- jing (jing)
- grn (grain)
- PlexB (Plexin B)
- HnRNP-K (Heterogeneous nuclear ribonucleoprotein K)
- Psi (P-element somatic inhibitor)
- Dlish (Dachs ligand with SH3s)
- EcR (Ecdysone receptor)
- fz2 (frizzled 2)
- Utx (Utx histone demethylase)
- Tollo (tollo)
- nkd (naked cuticle)
- vari (varicose)
- ft (fat)
- crb (crumbs)
- tgo (tango)
- mirr (mirror)
- Delta (delta)
- Ser (Serrate)
- Egfr (Epidermal growth factor receptor)
- heph (hephaestus)
- robo2 (roundabout 2)
- bou (boudin)
- emc (extra macrochaetae)
- esn (espinas)
- mth (methuselah)
- wg (wingless)
- Inx2 (Innexin 2)
- noc (no ocelli)
- ihog (interference hedgehog)
- wls (wntless)
- dlp (dally-like)
- ptc (patched)
- Gli (Gliotactin)
- ds (dachsous)
- uif (uninflatable)
- Nrx-IV (Neurexin IV)
- tkv (thickveins)
- grh (grainy head)
- smo (smoothened)
- trn (tartan)
- drl (derailed)
- ogre (optic ganglion reduced)
- hh (hedgehog)
- ci (cubitus interruptus)
- 18w (18 wheeler)
- fz (frizzled)
- salm (spalt major)
- aPKC (atypical protein kinase C)
- fj (four-jointed)
- N (Notch)
- TBPH (TAR DNA-binding protein-43 homolog)
- ed (echinoid)
- Dcp-1 (Death caspase-1)
- wnd (wallenda)
- ec (echinus)
- sas (stranded at second)
- Ephrin (ephrin)
- rols (rolling pebbles)
- mav (maverick)
- CtBP (C-terminal Binding Protein)
- tld (tolloid)
- sinu (sinuous)
- en (engrailed)

Gene set: positive regulation of BMP signaling pathway (GO:0030513)
